DZIP1 (Homo sapiens): relations recorded in MSigDB transcription factor motif sets

DZIP1 has its expression controlled by ETS2; MAX; MAZ; MYC; SP1; YY1.